Organism: Mus musculus
Source: miEAA, GO Annotations indirect mature

microRNAs (12):
mmu-miR-129-5p mmu-miR-511-3p mmu-miR-687 mmu-miR-378b mmu-miR-362-5p mmu-miR-541-5p mmu-miR-9-5p mmu-miR-29b-3p mmu-miR-29a-3p mmu-miR-1897-5p mmu-miR-27a-3p mmu-miR-501-5p

microRNA set: proteoglycan metabolic process (GO:0006029)
